Organism: Macaca mulatta
Source: Gene Ontology annotations
Aspect: biological process
Evidence codes: IBA biological aspect of ancestor; IEA electronic annotation; ISS sequence or structural similarity

Genes annotated directly (6):
- ANXA2 (annexin A2): involved in, IEA
- CLEC3B (C-type lectin domain family 3 member B): involved in, ISS
- F12 (coagulation factor XII): involved in, IEA
- HPN (hepsin): involved in, ISS; IEA
- MELTF (melanotransferrin): involved in, IEA
- PLGRKT (plasminogen receptor with a C-terminal lysine): involved in, IEA; IBA

GO term: positive regulation of plasminogen activation
Any process that increases the rate, frequency or extent of plasminogen activation. Plasminogen activation is the process in which plasminogen is processed to plasmin.
Identifier: GO:0010756
Parent terms: is a regulation of plasminogen activation; is a positive regulation of protein processing
Regulates: positively regulates plasminogen activation
